Organism: Homo sapiens
Source: Probes & Drugs

Targets (29):
- PTGS1 (prostaglandin-endoperoxide synthase 1): biochemical pActivity 4.7
- SCN11A (sodium voltage-gated channel alpha subunit 11): blocker; drug target
- PDE3A (phosphodiesterase 3A): biochemical pActivity 5.27
- SCN3A (sodium voltage-gated channel alpha subunit 3): blocker; drug target
- SLC22A2 (solute carrier family 22 member 2): cellular pActivity 5.54
- CHRM3 (cholinergic receptor muscarinic 3): antagonist
- ORM2 (orosomucoid 2): binding agent
- ADRB3 (adrenoceptor beta 3): biochemical pActivity 5.08
- SCN2A (sodium voltage-gated channel alpha subunit 2): blocker; drug target
- BLM (BLM RecQ like helicase): biochemical pActivity 6.25
- SCN5A (sodium voltage-gated channel alpha subunit 5): inhibitor
- SLC47A1 (solute carrier family 47 member 1): cellular pActivity 4.18
- SCN9A (sodium voltage-gated channel alpha subunit 9): blocker; drug target
- OPRK1 (opioid receptor kappa 1): biochemical pActivity 5.17
- CHRM2 (cholinergic receptor muscarinic 2): antagonist
- KCNH2 (potassium voltage-gated channel subfamily H member 2): inhibitor; biochemical pActivity 4.04; cellular pActivity 4.04
- SCN8A (sodium voltage-gated channel alpha subunit 8): blocker; drug target
- SCN4A (sodium voltage-gated channel alpha subunit 4): blocker; drug target
- SCN1A (sodium voltage-gated channel alpha subunit 1): blocker; drug target
- SCN7A (sodium voltage-gated channel alpha subunit 7): blocker; drug target
- PTPN11 (protein tyrosine phosphatase non-receptor type 11): biochemical pActivity 6.95
- THRB (thyroid hormone receptor beta): biochemical pActivity 5.5
- SLC22A1 (solute carrier family 22 member 1): cellular pActivity 4.09
- PGR (progesterone receptor): biochemical pActivity 4.57
- SCN10A (sodium voltage-gated channel alpha subunit 10): blocker; drug target
- PMP22 (peripheral myelin protein 22): biochemical pActivity 4.87
- KCND2 (potassium voltage-gated channel subfamily D member 2): inhibitor
- KCND3 (potassium voltage-gated channel subfamily D member 3): inhibitor
- CHRM1 (cholinergic receptor muscarinic 1): antagonist

Compound: DISOPYRAMIDE
